Organism: Homo sapiens
Source: DisGeNET, all sources
Class: Disease or Syndrome

Score 0.3 or more (2):
- GNAS (GNAS complex locus)
- STX16 (syntaxin 16)

Score 0.1 to 0.3 (1):
PTH

Score below 0.1, mostly text-mined (5):
PTH1R, ASAH1, SOX3, PHPT1, GNAS-AS1

Disease: Pseudohypoparathyroidism Type 1B
UMLS: C2932715
